Organism: Homo sapiens
Source: miEAA, GO Annotations indirect mature

microRNAs (305):
hsa-let-7b-5p, hsa-let-7e-5p, hsa-miR-1-3p, hsa-miR-100-5p, hsa-miR-106a-3p, hsa-miR-106a-5p, hsa-miR-106b-5p, hsa-miR-10b-3p, hsa-miR-1226-5p, hsa-miR-1228-3p, hsa-miR-1233-5p, hsa-miR-1234-3p, hsa-miR-1238-5p, hsa-miR-1251-3p, hsa-miR-1253, hsa-miR-125b-5p, hsa-miR-1260b, hsa-miR-128-3p, hsa-miR-129-5p, hsa-miR-1292-3p, hsa-miR-1301-3p, hsa-miR-132-3p, hsa-miR-1324, hsa-miR-137-3p, hsa-miR-140-5p,
hsa-miR-1468-3p, hsa-miR-146a-3p, hsa-miR-146a-5p, hsa-miR-146b-5p, hsa-miR-155-5p, hsa-miR-15a-5p, hsa-miR-15b-5p, hsa-miR-16-5p, hsa-miR-17-5p, hsa-miR-181a-2-3p, hsa-miR-18a-5p, hsa-miR-18b-5p, hsa-miR-192-5p, hsa-miR-193b-3p, hsa-miR-194-3p, hsa-miR-195-5p, hsa-miR-1976, hsa-miR-19a-3p, hsa-miR-19a-5p, hsa-miR-19b-1-5p, hsa-miR-19b-2-5p, hsa-miR-19b-3p, hsa-miR-204-5p, hsa-miR-2052, hsa-miR-20a-5p,
hsa-miR-20b-3p, hsa-miR-20b-5p, hsa-miR-2115-3p, hsa-miR-215-5p, hsa-miR-216a-3p, hsa-miR-224-3p, hsa-miR-2276-5p, hsa-miR-2278, hsa-miR-25-3p, hsa-miR-26b-5p, hsa-miR-302a-3p, hsa-miR-302b-3p, hsa-miR-302c-3p, hsa-miR-302d-3p, hsa-miR-302e, hsa-miR-3064-3p, hsa-miR-30a-5p, hsa-miR-30b-5p, hsa-miR-30c-1-3p, hsa-miR-30c-2-3p, hsa-miR-30c-5p, hsa-miR-30d-5p, hsa-miR-30e-5p, hsa-miR-3120-3p, hsa-miR-3136-3p,
hsa-miR-3137, hsa-miR-3149, hsa-miR-3161, hsa-miR-3166, hsa-miR-3170, hsa-miR-3197, hsa-miR-32-5p, hsa-miR-328-5p, hsa-miR-329-3p, hsa-miR-335-5p, hsa-miR-33b-5p, hsa-miR-34a-5p, hsa-miR-34c-5p, hsa-miR-3613-3p, hsa-miR-3616-3p, hsa-miR-362-3p, hsa-miR-363-3p, hsa-miR-363-5p, hsa-miR-3658, hsa-miR-367-3p, hsa-miR-3674, hsa-miR-3681-3p, hsa-miR-3688-3p, hsa-miR-3689d, hsa-miR-3714,
hsa-miR-371b-5p, hsa-miR-372-3p, hsa-miR-373-3p, hsa-miR-373-5p, hsa-miR-374b-3p, hsa-miR-377-5p, hsa-miR-383-3p, hsa-miR-3922-5p, hsa-miR-3941, hsa-miR-3978, hsa-miR-409-3p, hsa-miR-421, hsa-miR-423-3p, hsa-miR-423-5p, hsa-miR-424-5p, hsa-miR-4251, hsa-miR-4260, hsa-miR-4261, hsa-miR-4316, hsa-miR-4330, hsa-miR-4422, hsa-miR-4426, hsa-miR-4427, hsa-miR-4433b-3p, hsa-miR-4436b-3p,
hsa-miR-4468, hsa-miR-4475, hsa-miR-4481, hsa-miR-449a, hsa-miR-449b-5p, hsa-miR-450a-2-3p, hsa-miR-451b, hsa-miR-4524a-5p, hsa-miR-4524b-3p, hsa-miR-4524b-5p, hsa-miR-455-3p, hsa-miR-4632-5p, hsa-miR-4642, hsa-miR-4647, hsa-miR-4649-5p, hsa-miR-4651, hsa-miR-4660, hsa-miR-4662b, hsa-miR-4694-3p, hsa-miR-4699-5p, hsa-miR-4704-5p, hsa-miR-4721, hsa-miR-4724-5p, hsa-miR-4728-3p, hsa-miR-4732-5p,
hsa-miR-4735-3p, hsa-miR-4742-5p, hsa-miR-4745-5p, hsa-miR-4747-5p, hsa-miR-4757-5p, hsa-miR-4758-5p, hsa-miR-4766-5p, hsa-miR-4767, hsa-miR-4789-5p, hsa-miR-4793-3p, hsa-miR-4794, hsa-miR-484, hsa-miR-488-3p, hsa-miR-490-3p, hsa-miR-491-3p, hsa-miR-497-5p, hsa-miR-498-5p, hsa-miR-5011-5p, hsa-miR-503-5p, hsa-miR-5047, hsa-miR-5087, hsa-miR-510-3p, hsa-miR-512-3p, hsa-miR-518a-5p, hsa-miR-5196-5p,
hsa-miR-519d-3p, hsa-miR-520a-3p, hsa-miR-520b-3p, hsa-miR-520c-3p, hsa-miR-520d-3p, hsa-miR-520e-3p, hsa-miR-522-3p, hsa-miR-526b-3p, hsa-miR-527, hsa-miR-548a-5p, hsa-miR-548ab, hsa-miR-548ad-5p, hsa-miR-548ae-5p, hsa-miR-548aj-5p, hsa-miR-548ak, hsa-miR-548am-5p, hsa-miR-548an, hsa-miR-548ap-5p, hsa-miR-548aq-5p, hsa-miR-548ar-5p, hsa-miR-548as-5p, hsa-miR-548au-5p, hsa-miR-548av-5p, hsa-miR-548aw, hsa-miR-548ay-5p,
hsa-miR-548b-5p, hsa-miR-548bb-5p, hsa-miR-548c-3p, hsa-miR-548c-5p, hsa-miR-548d-5p, hsa-miR-548f-5p, hsa-miR-548g-5p, hsa-miR-548h-5p, hsa-miR-548i, hsa-miR-548j-5p, hsa-miR-548k, hsa-miR-548l, hsa-miR-548o-5p, hsa-miR-548w, hsa-miR-548x-5p, hsa-miR-548y, hsa-miR-549a-3p, hsa-miR-5572, hsa-miR-5589-3p, hsa-miR-559, hsa-miR-5681a, hsa-miR-5692a, hsa-miR-578, hsa-miR-581, hsa-miR-589-5p,
hsa-miR-603, hsa-miR-6069, hsa-miR-6076, hsa-miR-608, hsa-miR-6086, hsa-miR-615-3p, hsa-miR-616-5p, hsa-miR-637, hsa-miR-646, hsa-miR-6501-3p, hsa-miR-6509-3p, hsa-miR-651-3p, hsa-miR-6514-5p, hsa-miR-6515-3p, hsa-miR-6516-5p, hsa-miR-660-3p, hsa-miR-664a-5p, hsa-miR-6715a-3p, hsa-miR-6729-5p, hsa-miR-6730-5p, hsa-miR-6731-5p, hsa-miR-6735-5p, hsa-miR-6737-5p, hsa-miR-6744-3p, hsa-miR-6745,
hsa-miR-6750-5p, hsa-miR-6752-5p, hsa-miR-6753-5p, hsa-miR-6757-3p, hsa-miR-676-5p, hsa-miR-6760-5p, hsa-miR-6765-3p, hsa-miR-6765-5p, hsa-miR-6770-5p, hsa-miR-6778-5p, hsa-miR-6788-5p, hsa-miR-6795-5p, hsa-miR-6797-3p, hsa-miR-6812-5p, hsa-miR-6819-5p, hsa-miR-6822-5p, hsa-miR-6828-5p, hsa-miR-6832-5p, hsa-miR-6838-5p, hsa-miR-6842-5p, hsa-miR-6847-3p, hsa-miR-6851-5p, hsa-miR-6852-5p, hsa-miR-6855-5p, hsa-miR-6856-3p,
hsa-miR-6878-5p, hsa-miR-6879-5p, hsa-miR-6880-5p, hsa-miR-6881-5p, hsa-miR-6885-3p, hsa-miR-6885-5p, hsa-miR-6887-5p, hsa-miR-6890-3p, hsa-miR-6892-5p, hsa-miR-7107-5p, hsa-miR-7109-5p, hsa-miR-7110-5p, hsa-miR-7113-5p, hsa-miR-7153-5p, hsa-miR-7155-3p, hsa-miR-7160-3p, hsa-miR-7843-5p, hsa-miR-7847-3p, hsa-miR-7851-3p, hsa-miR-8054, hsa-miR-8060, hsa-miR-8085, hsa-miR-8485, hsa-miR-888-5p, hsa-miR-891b,
hsa-miR-922, hsa-miR-92a-3p, hsa-miR-92b-3p, hsa-miR-93-5p, hsa-miR-96-5p

microRNA set: protein targeting to ER (GO:0045047)
